# sphingosine kinase activity

Organism: Aspergillus nidulans FGSC A4
Source: Gene Ontology annotations
Aspect: molecular function
Evidence codes: IBA biological aspect of ancestor; IEA electronic annotation

Catalysis of the reaction: a sphingoid base + ATP = a sphingoid 1-phosphate + ADP + H+.

Genes annotated directly (1):
- ANIA_01176 (putative sphingosine kinase (SphK)): enables, IBA; IEA

Identifier: GO:0008481
Parent terms: is a lipid kinase activity; is a phosphotransferase activity, alcohol group as acceptor
